Set: PMC6233321 F1
Species: Homo sapiens
Database: Enrichr library PFOCR Pathways 2023
Study: PMC6233321
Set type: genes read from a pathway figure of a published paper
Resource: https://pfocr.wikipathways.org/

Genes (9):
- CERS4 (ceramide synthase 4)
- CERK (ceramide kinase)
- SMS-PS
- CERS5 (ceramide synthase 5)
- CERS3 (ceramide synthase 3)
- SMS (spermine synthase)
- CERS1 (ceramide synthase 1)
- CERS6 (ceramide synthase 6)
- CERS2 (ceramide synthase 2)
